absent melanophore in the tail
Xenopus laevis, Xenbase phenotype annotations

Absence of the melanophore in the tail.

Identifier: XPO:0130960
Synonyms: Missing melanophore in the tail

Genes whose perturbation gives this phenotype (2):
- edn3.L (endothelin-3 L homeolog): morpholino injection PMID:21538684
- edn3.S (endothelin-3 S homeolog): morpholino injection PMID:21538684
